# Axenfeld Anomaly (Disorder)

Organism: Homo sapiens
Source: Harmonizome dataset DisGeNET Gene-Disease Associations
Set type: disease
Association: gene-disease associations curated from genetic association studies
Measurement: genetic association by data aggregation from genome-wide association and other genetic association studies

Genes (7):
COL4A1, FGFR2, FOXC1, FOXC2, JAG1, PITX2, PTPN11

Link: https://www.disgenet.org/browser/0/1/0/C0266548
